endodermal cell differentiation
Homo sapiens, Gene Ontology annotations

The process in which a relatively unspecialized cell acquires the specialized features of an endoderm cell, a cell of the inner of the three germ layers of the embryo.

Identifier: GO:0035987
Synonyms: endoderm cell differentiation
Parent terms: is a cell differentiation; part of endoderm formation
Child terms with annotated genes: endodermal cell fate commitment (10)
Aspect: biological process
Evidence codes: IBA biological aspect of ancestor; IDA direct assay; IEA electronic annotation; IEP expression pattern; IMP mutant phenotype; ISS sequence or structural similarity

Genes annotated directly (29):
- COL8A1 (collagen type VIII alpha 1 chain): involved in, IEP PMID:23154389
- MMP8 (matrix metallopeptidase 8): involved in, IEP PMID:23154389
- COL6A1 (collagen type VI alpha 1 chain): involved in, IEP PMID:23154389
- ITGA7 (integrin subunit alpha 7): involved in, IEP PMID:23154389
- MMP15 (matrix metallopeptidase 15): involved in, IEP PMID:23154389
- ITGB5 (integrin subunit beta 5): involved in, IEP PMID:23154389
- ITGAV (integrin subunit alpha V): involved in, IMP PMID:23154389
- COL12A1 (collagen type XII alpha 1 chain): involved in, IEP PMID:23154389; IBA
- LAMA3 (laminin subunit alpha 3): involved in, IEP PMID:23154389
- SETD2 (SET domain containing 2, histone lysine methyltransferase): involved in, ISS; IEA
- COL11A1 (collagen type XI alpha 1 chain): involved in, IEP PMID:23154389
- ITGB2 (integrin subunit beta 2): involved in, IEP PMID:23154389
- BRD3 (bromodomain containing 3): involved in, IDA PMID:32895492; IEA
- MIXL1 (Mix paired-like homeobox): involved in, ISS; IEA
- GSC-DT (GSC divergent transcript): involved in, IDA PMID:32895492
- ITGA4 (integrin subunit alpha 4): involved in, IEP PMID:23154389
- FN1 (fibronectin 1): involved in, IDA PMID:23154389
- INHBA (inhibin subunit beta A): involved in, IDA PMID:21828274
- LAMB1 (laminin subunit beta 1): involved in, IEP PMID:23154389
- ITGA5 (integrin subunit alpha 5): involved in, IMP PMID:23154389
- HMGA2 (high mobility group AT-hook 2): involved in, IMP PMID:17624332
- COL4A2 (collagen type IV alpha 2 chain): involved in, IEP PMID:23154389
- VTN (vitronectin): involved in, IDA PMID:23154389
- MMP2 (matrix metallopeptidase 2): involved in, IEP PMID:23154389; IEA
- COL7A1 (collagen type VII alpha 1 chain): involved in, IEP PMID:23154389
- MMP14 (matrix metallopeptidase 14): involved in, IEP PMID:23154389
- NODAL (nodal growth differentiation factor): involved in, IMP PMID:21741376
- MMP9 (matrix metallopeptidase 9): involved in, IEP PMID:23154389; IEA
- LAMB3 (laminin subunit beta 3): involved in, IEP PMID:23154389

Further genes annotated to more specific terms (10):
CDC73, CTR9, EOMES, LEO1, NANOG, PAF1, POU5F1, RTF1, SOX17, SOX2
